# nuclear inner membrane

Organism: Homo sapiens
Source: Harmonizome dataset GO Cellular Component Annotations 2023
Set type: cellular component
Association: gene-cellular component associations from curated gene annotations
Measurement: association by literature curation

The inner, i.e. lumen-facing, lipid bilayer of the nuclear envelope. (Gene Ontology, GO_0005637)

Genes (32):
- TMEM120B (transmembrane protein 120B)
- TERB2 (telomere repeat binding bouquet formation protein 2)
- LBR (lamin B receptor)
- SMAD3 (SMAD family member 3)
- SUN5 (Sad1 and UNC84 domain containing 5)
- EMD (emerin)
- FAM209B (family with sequence similarity 209 member B)
- CBX3 (chromobox 3)
- IFI27 (interferon alpha inducible protein 27)
- ATP11B (ATPase phospholipid transporting 11B (putative))
- TMX4 (thioredoxin related transmembrane protein 4)
- PSEN2 (presenilin 2)
- GHRHR (growth hormone releasing hormone receptor)
- TERB1 (telomere repeat binding bouquet formation protein 1)
- ARL6IP6 (ARF like GTPase 6 interacting protein 6)
- PTGS2 (prostaglandin-endoperoxide synthase 2)
- SIRT1 (sirtuin 1)
- SLC75A1 (solute carrier family 75 member 1)
- UNC50 (unc-50 inner nuclear membrane RNA binding protein)
- DPY19L3 (dpy-19 like C-mannosyltransferase 3)
- FAM209A (family with sequence similarity 209 member A)
- LEMD3 (LEM domain containing 3)
- ATP1B4 (ATPase Na+/K+ transporting family member beta 4)
- MAJIN (membrane anchored junction protein)
- TM7SF2 (transmembrane 7 superfamily member 2)
- DPY19L4 (dpy-19 like 4)
- DPY19L2 (dpy-19 like 2)
- DPY19L1 (dpy-19 like C-mannosyltransferase 1)
- DPY19L2P2 (DPY19L2 pseudogene 2)
- GARS1 (glycyl-tRNA synthetase 1)
- LEMD2 (LEM domain nuclear envelope protein 2)
- MATR3 (matrin 3)

Link: http://amigo.geneontology.org/amigo/term/GO:0005637
